regulation of insulin secretion involved in cellular response to glucose stimulus (GO:0061178)
Homo sapiens, miEAA, GO Annotations indirect mature

microRNAs (185):
hsa-miR-10a-3p, hsa-miR-1179, hsa-miR-1185-1-3p, hsa-miR-1185-2-3p, hsa-miR-1207-5p, hsa-miR-124-3p, hsa-miR-1249-3p, hsa-miR-1249-5p, hsa-miR-1273h-5p, hsa-miR-1277-5p, hsa-miR-1290, hsa-miR-1295b-5p, hsa-miR-1305, hsa-miR-139-3p, hsa-miR-142-5p, hsa-miR-146b-3p, hsa-miR-147a, hsa-miR-151a-3p, hsa-miR-181a-5p, hsa-miR-1827, hsa-miR-187-3p, hsa-miR-18a-3p, hsa-miR-190a-3p, hsa-miR-1912-3p, hsa-miR-192-3p,
hsa-miR-192-5p, hsa-miR-199a-3p, hsa-miR-19a-5p, hsa-miR-19b-1-5p, hsa-miR-19b-2-5p, hsa-miR-200a-3p, hsa-miR-204-5p, hsa-miR-2052, hsa-miR-20a-5p, hsa-miR-211-5p, hsa-miR-214-5p, hsa-miR-223-5p, hsa-miR-2355-5p, hsa-miR-23a-3p, hsa-miR-26b-5p, hsa-miR-297, hsa-miR-3130-5p, hsa-miR-3141, hsa-miR-3167, hsa-miR-3173-5p, hsa-miR-32-5p, hsa-miR-324-5p, hsa-miR-329-3p, hsa-miR-335-5p, hsa-miR-33a-5p,
hsa-miR-34a-5p, hsa-miR-3616-3p, hsa-miR-362-3p, hsa-miR-362-5p, hsa-miR-3620-3p, hsa-miR-3670, hsa-miR-3679-3p, hsa-miR-3680-5p, hsa-miR-3692-3p, hsa-miR-375-3p, hsa-miR-3911, hsa-miR-3922-5p, hsa-miR-3938, hsa-miR-3960, hsa-miR-4254, hsa-miR-4263, hsa-miR-4278, hsa-miR-4285, hsa-miR-4287, hsa-miR-4308, hsa-miR-4310, hsa-miR-4433b-5p, hsa-miR-4448, hsa-miR-4467, hsa-miR-4482-5p,
hsa-miR-4508, hsa-miR-450a-1-3p, hsa-miR-454-5p, hsa-miR-4639-3p, hsa-miR-4685-3p, hsa-miR-4716-3p, hsa-miR-4717-5p, hsa-miR-4753-5p, hsa-miR-4763-3p, hsa-miR-4767, hsa-miR-4768-3p, hsa-miR-4798-3p, hsa-miR-4799-5p, hsa-miR-486-3p, hsa-miR-496, hsa-miR-500b-5p, hsa-miR-501-5p, hsa-miR-5010-3p, hsa-miR-5011-5p, hsa-miR-504-5p, hsa-miR-5088-3p, hsa-miR-5090, hsa-miR-511-3p, hsa-miR-548a-5p, hsa-miR-548ab,
hsa-miR-548ad-5p, hsa-miR-548ae-5p, hsa-miR-548ak, hsa-miR-548am-5p, hsa-miR-548ap-5p, hsa-miR-548aq-5p, hsa-miR-548ar-5p, hsa-miR-548as-5p, hsa-miR-548au-5p, hsa-miR-548av-5p, hsa-miR-548ay-5p, hsa-miR-548b-5p, hsa-miR-548bb-5p, hsa-miR-548c-5p, hsa-miR-548d-5p, hsa-miR-548h-5p, hsa-miR-548i, hsa-miR-548j-5p, hsa-miR-548k, hsa-miR-548l, hsa-miR-548o-5p, hsa-miR-548w, hsa-miR-548y, hsa-miR-556-5p, hsa-miR-559,
hsa-miR-5590-3p, hsa-miR-567, hsa-miR-574-5p, hsa-miR-576-5p, hsa-miR-593-5p, hsa-miR-6132, hsa-miR-642a-3p, hsa-miR-642b-3p, hsa-miR-6514-3p, hsa-miR-6515-5p, hsa-miR-660-5p, hsa-miR-665, hsa-miR-6715a-3p, hsa-miR-6715b-3p, hsa-miR-6716-5p, hsa-miR-6721-5p, hsa-miR-6727-5p, hsa-miR-6730-3p, hsa-miR-6732-5p, hsa-miR-6734-3p, hsa-miR-6747-3p, hsa-miR-6752-3p, hsa-miR-6775-5p, hsa-miR-6778-3p, hsa-miR-6784-3p,
hsa-miR-6787-3p, hsa-miR-6789-3p, hsa-miR-6791-3p, hsa-miR-6794-3p, hsa-miR-6794-5p, hsa-miR-6797-5p, hsa-miR-6799-3p, hsa-miR-6805-5p, hsa-miR-6811-3p, hsa-miR-6818-5p, hsa-miR-6829-3p, hsa-miR-6832-3p, hsa-miR-6836-3p, hsa-miR-6836-5p, hsa-miR-6840-3p, hsa-miR-6862-3p, hsa-miR-6865-3p, hsa-miR-6867-5p, hsa-miR-6883-3p, hsa-miR-6887-3p, hsa-miR-6888-5p, hsa-miR-6890-3p, hsa-miR-7157-5p, hsa-miR-718, hsa-miR-744-5p,
hsa-miR-7702, hsa-miR-7847-3p, hsa-miR-7976, hsa-miR-8054, hsa-miR-8072, hsa-miR-873-3p, hsa-miR-874-3p, hsa-miR-876-5p, hsa-miR-92a-3p, hsa-miR-92b-3p
